Gene list: SU-DHL-10
Species: Homo sapiens
Database: Enrichr library DepMap WG CRISPR Screens Sanger CellLines 2019
Set type: genes whose CRISPR knockout reduces the fitness of a cancer cell line
Resource: https://depmap.org/

Genes (459):
NDC1, FLCN, MRPL39, YARS2, RAC2, KRTAP10-4, COX5A, RFK, GET1, RAB18, FAM25A, COX6C, POTED, CLASRP, COG1, RAB5C, CDK6, WARS2, KEAP1, TTF2, CCDC144A, SUPT20H, VPS39, RIC1, RAB1B,
FDFT1, MRPS28, HBS1L, ITSN2, HGS, CPOX, ARL8B, GFPT1, NOP53, IL9R, LCE2B, MED12, H2BC18, DEFB103B, CS, GNB1, EXOC1, RAB6A, MRPL41, PSIP1, DNAJC19, LGALS9C, KRTAP19-7, BAK1, MRPL43,
MIX23, TFDP1, STRBP, ATIC, MRPS12, PPIE, HNRNPA2B1, MLST8, PCYT2, RFWD3, UBA6, MTG2, SCO2, MRPL18, MRPL17, ACSL4, PTPMT1, HSD17B12, MRPL15, EIF2AK4, UBE2K, MBNL1, PAF1, SARS2, SLC25A1,
FANCA, COX5B, EIF4H, MRPL53, TRIM49, CTPS1, MEN1, EMC2, SFSWAP, MRPL9, GTF3C3, MCL1, HK2, RRAGC, RHOA, TUFM, TSEN2, RRAGA, MSTO1, RANBP1, PDE7A, CNOT1, TADA2B, VPS37A, OIP5,
MCMBP, CEPT1, ARID2, MBTPS2, GTF3C5, TFB2M, COA5, FARS2, ATF4, TAF6L, SKIC2, BRD2, PARS2, VMA22, SUPT4H1, ZCRB1, KDSR, NDOR1, H2AB1, TFAM, NCLN, MTHFD1, AIRIM, ARPC3, CFL1,
UQCRQ, MRPS33, CWF19L1, SUZ12, MSMO1, ARF6, SASH3, TYRO3, TAFAZZIN, DHODH, ATL2, MIOS, MRPL21, GEMIN2, FPGS, MCTS1, ISCA1, NELFA, MRPS22, IPMK, TRIM28, SHQ1, RAB14, CDS2, EXOC5,
LIG1, PPP1R15B, IFNA13, PPP1R14B, WASF2, EZH2, MRPL45, GTF2IRD2B, SCGB1C1, SUPT7L, DARS2, ABHD17A, CRIPTO, DNAAF10, BIRC6, FDXR, UTP23, ACTR3, MMS19, ATXN7L3, RAB10, AK4, EFR3A, PTBP1, MVD,
PSTK, LDLRAP1, TTC4, MRPL48, IDI1, MGAT1, VMA12, DNLZ, METAP2, GFM1, DHX35, MRPL55, EIPR1, MRPL38, CTU1, DOCK2, MRPS6, KAT7, UQCRH, TLK2, MRPL44, MBTPS1, JTB, SGF29, ARF1,
GCLC, MARCHF5, NDRG3, ACTR8, IFNA1, TPI1, UBE2G2, GPX4, CDIPT, COX14, EMC1, SEPSECS, MED23, TNPO1, SLC38A1, NOMO2, ITPK1, MBD2, RPL36AL, CXXC1, EXOC7, RTTN, GNAI2, STEAP1, GABPB1,
GET3, EMC7, EXOC8, PPCS, H2AB3, MRPS18C, RALA, PPP2CA, MRPL28, ZNF236, RPN2, AGPAT1, IPPK, MRPL57, TFAP4, ARFRP1, CAP1, PTCD3, MRPL35, PRAMEF11, HSD17B10, EIF4E2, EEFSEC, ETNK1, COX11,
WDR24, ARPC2, UQCRC2, TAF5L, UQCR10, F8A3, SKP2, ATP1B3, TIMM22, LPIN1, COX7C, LTAP1, YTHDF2, BLTP1, MRPL10, CAD, ZNF705D, UBE2J2, DPY30, UROS, TTC7A, RTCB, AFF2, MRPL47, STRIP1,
CSTF1, FECH, SDHD, MRPL37, SLC2A1, PRAMEF22, MYH9, EP300, PDSS1, NFRKB, MRPS35, INO80B, DNAJC9, GOLGA8M, FDPS, MRPL23, NASP, SEC61B, UQCRC1, VCX2, CCDC86, TRPM7, VPS50, NAA38, SCAP,
RPS19BP1, RWDD4, TOMM20, ADAT3, COX15, IRF8, NMT1, PIK3CD, MRPL46, UCHL5, IMPDH2, MOCS3, TAF13, HUWE1, LARS2, BTAF1, DENND4A, VCF2, SKIC3, MRPS17, SNRPC, EED, MRPS27, DCAF15, H2AZ1,
NAA25, MARS2, SDHB, FNTB, ACTB, CAB39, VPS16, ARL1, MRPL54, SRPK1, LIMS4, RTEL1, MRPL4, ELMO1, WNK1, DHX29, MATR3, SLC7A5, WDR48, GNG5, EMC3, KCNQ5, DHX33, LPCAT3, KCNJ12,
ACACA, MRPL11, MRPS25, ENO1, SLC7A1, BRD7, DENND10, RAB5IF, KRTAP5-8, FANCD2, SPANXA2, DNMT1, RGP1, KDM5C, RER1, UROD, RANBP3, BRPF1, VPS51, PAX5, FNIP1, CFAP20, ISY1-RAB43, AGPAT3, MRPS34,
PFN1, FANCI, CMTR1, AK2, ACLY, TCF3, SLC25A38, HSCB, PRAMEF7, ZMYND8, UMPS, MRPS18A, WDR7, ELOF1, BCS1L, WDR59, COX20, PPA2, DMXL1, BCL6, TOMM70, POT1, THAP11, AKT2, POU2AF1,
EARS2, ARMH3, CDIN1, FGFR1OP2, WBP1, SH3GL1, EMC4, NAMPT, CHORDC1, SINHCAF, PNMA6A, PEDS1, CHCHD3, ADIPOR2, FLVCR1, MRGBP, CRLS1, COASY, CCDC12, FCHO1, SLC16A1, NHLRC2, ACTR5, AHCY, SEPHS2,
GET4, UBE2T, ZRSR2, COX4I1, RICTOR, NCOA7, MED24, PRKRA, CCNC, DROSHA, BTBD7, CHKA, SLIRP, PITPNB, LSM10, VPS54, GNB1L, UNC50, NMNAT1, PPIL1, TELO2, GTF3C4, SOD2, PGRMC2, VCX,
GATB, YME1L1, DNAJC11, SMG7, TADA1, EXOC6, PTDSS1, MED29, RABIF
